Organism: Mus musculus
Source: SMPDB, Enrichment Map gene sets
Note: members projected from human orthologs

Genes (8):
Gnaq, Gnb1, Gng2, Hrh1, Itpr1, Nfkb1, Plcb1, Prkcb

Pathway: Diphenhydramine H1-Antihistamine Action
Identifier: SMP0058785
